Gene list: cholera
Species: Homo sapiens
Database: Harmonizome dataset DISEASES Text-mining Gene-Disease Association Evidence Scores
Description: A primary bacterial infectious disease that is described as an acute, diarrheal illness caused by infection of the intestine with the bacterium Vibrio cholerae, which is characterized by profuse watery diarrhea, vomiting, leg cramps, circulatory collapse and shock. (Human Disease Ontology, DOID_1498)
Set type: disease
Association: gene-disease associations from automated text-mining of biomedical literature
Measurement: association by text-mining

Genes (493):
ADCY2 CD79A GNA15 GNA11 ADCY4 ADCY7 ARF1 PARP1 ADCY1 ADCY3 ADCY10 VIP SLC17A6 ADCY9 SUCLG2 ARF5 ADCY6 ADCY5 FOS ADCY8 PCYT1A ARF6 ESCO2 INS LTB
CALM3 CALM2 CALM1 TAC1 TF MIXL1 CD4 CAV1 POMC SLC17A7 GCG ARF4 ART1 FSHR CALCA NGF SRGN DNAH8 CHAT ARFIP1 ADCYAP1 ARF3 TH HSD3B1 SUMF2
ALB TGFB1 PLA2G1B CALB1 BCS1L KNG1 FGF1 GNRH1 ART3 GRP ADRB2 TGOLN2 CTSA PTH CD86 TSPO SST CFTR TRH GNAZ CNTN5 IL4 ITCH FGF2 TNF
PTH2 GNAQ FN1 EEA1 MARCHF7 FLOT1 GAD2 NPY NONO P4HB IGF1 ARFIP2 STX1B CYTH1 DERL1 PRL CRH CSN3 HCRT CSHL1 IL2 ARL1 CCK RBM27 EIF1
ADPRH CDKN2A OPRM1 PARS2 CTBS IL1B TACR1 EPS15 EEF2 PDYN CD80 GRIA4 CYCS CGA GUCY2C CSN1S1 CCL28 TYR THY1 RNF126 NEU3 NTS NPR1 PNMT ODC1
PVALB GAL GML TYRP1 MUC3A AANAT CREB1 FLOT2 CD40 TRPV1 NPTN SNHG12 MEA1 EHD2 CACNG5 ENTPD2 PLG DBH C5AR1 FOXP3 SCAMP2 HTR3A NPS NAAA SLC17A8
SRC STX10 FDX1 EDDM3A IL1A CYP11A1 PLCG1 RHO POC1A ARFGAP3 WASH7P WASHC1 EDN3 WASH6P MADCAM1 KCNMA1 HRH2 SLC32A1 ERO1A TOX DECR1 NTF3 TFRC IL6 ALPG
LTF CYP20A1 STX5 GNRHR ALPP ALPL AOC3 PIGR ARMC1 GAD1 STX16 GLTP PTGIR PENK BATF2 CSF2 EDDM3B NME4 NME3 AVP RPIA WARS1 GCGR STAR ADPRS
GNAS LYZ PYY GHRH SCP2 PYGB ST8SIA2 CHD4 PYGL HTR1A PORCN CALB2 ARHGAP42 COPE LTA PYGM PLAA ERVW-1 ABO LCK ACD JUN GGH CHRM2 FURIN
SYVN1 MYLK SYN1 PSMC6 PLAU SAR1A CCL8 SELL OXTR TOX2 LPO ART4 NELFCD LALBA TG AQP8 HRAS PRF1 LHCGR VIPR1 CALCOCO2 STX6 LPL LGALS1 DNAJC10
ADCYAP1R1 GLB1 CALCR ARFGAP2 ACP3 SPNS2 ERMP1 ART5 MME GPR174 GRIK1 TRPC3 DNM2 CNR1 MASP1 GLYCAM1 NME2 ZFTRAF1 ESR1 MBP ITGAE ADRA1B DCT LHB NPPA
PLD2 P2RY2 VCY VCY1B RAPGEF4 GAST SNX2 TLR4 TAT ATOH7 HES3 JAG2 PPP5C IL10 PPP2CA CES1P1 EDN1 SHANK2 MUC2 MAGEA8 KRT3 TRNAU1AP SLC17A5 PPP2CB SUCLG1
PTGDS MTO1 NEK3 PPP6C HSD11B2 HSPA9 CHPF PTPA ICAM1 ACKR1 FAM215A CRTAC1 PPP1CB NHERF2 IL5 CXCL17 PPP3CC OPN4 ADORA1 RPS6 ADK COPG1 PAQR7 CSF1 PPP3CB
MAP2 PPP1R12B VPS54 PPP1CC SRI PCLAF ADA EDNRA GNAT3 PPP3CA IL3 LGALS12 NAGS PPEF1 GLS AQP10 CSH1 IL17A PTHLH GFRA3 CD59 TJP1 MGAM BDNF CD40LG
PCYT1B RBFOX3 CSH2 SEC61A1 RAB22A H2AC20 H2AC18 H2AC19 INSR CYP2B6 PRKAR2B TENT5D SORBS2 IGF2R SERPINA2 GRK2 TRPC5 CYTH2 RAC2 ALPI SAG MGAT5 CFD MIER1 KRT39
DOLK PTGER4 GAP43 SYP SMR3B NHERF4 HLA-B SLC18A3 PPP1CA ITGA2 CD83 EVC GYPA NSF PIGC GPI NPFF TPCN2 GH1 HMGA2 MDH2 SOX18 BICD2 M6PR RAB6A
CCL2 PLBD2 TMEM11 KITLG PHF12 CCL3 PPP4C LYN CD276 RAC3 NT5E LRP5 CD69 MDH1 CCR7 CARTPT TLR5 ETF1 RAC1 EDEM1 MUC5B IRAG1 SNX1 LPAR2 ST20
PIP5KL1 PDE4A STOM EHMT2 CXCL8 SIRPA ZNF347 CCR5 P2RX3 CRAT PTAFR SLC25A16 NPLOC4 CTNND1 TRPM6 F2R NMB PRPF19 LGALS4 CAPN8 WASF3 GPC1 GPHN ZP3 PIP5K1C
CTSD B3GALT4 ADRA2C TACR3 PLPP3 SLC5A7 FNBP1 PGF SLC6A14 ANXA5 ATP11A CCL25 ITGAM PGRMC1 PIP5K1A VPS29 DBI CWC15 TPH1 IFI30 NOS2 GLS2 AR ATP5F1E STATH
GMFB STX1A CXCL12 UGCG POU4F1 CYP11B1 GYPC BATF3 PRB2 UBE2G2 ZHX2 AKT1 PPME1 PLA2G4A FOXRED1 GRAP2 TRHDE SLC35G5
